dendritic cell, palatine tonsil.copy
Homo sapiens, Human Reference Atlas ASCT+B tables

Located in: diffuse lymphoid tissue; tonsil T cell zone
Organ: palatine tonsil.copy

Protein markers (2):
CD209, ITGAX
